Organism: Saccharomyces cerevisiae S288C
Source: Saccharomyces Genome Database phenotype annotations

Genes whose perturbation gives this phenotype (2):
- CYC8 (transcription regulator CYC8): null, classical genetics PMID:35123133
- TUP1 (chromatin-silencing transcriptional regulator TUP1): null, classical genetics PMID:35123133

Phenotype: metal resistance: increased (nickel chloride hexahydrate)
Parent terms: is a metal resistance: increased
